Organism: Homo sapiens
Source: DisGeNET, all sources
Class: Disease or Syndrome

Score 0.3 or more (2):
PDGFRB, NOTCH3

Score below 0.1, mostly text-mined (16):
- ACTB (actin beta)
- SMUG1 (single-strand-selective monofunctional uracil-DNA glycosylase 1)
- ACVR1 (activin A receptor type 1)
- ACAN (aggrecan)
- CD34 (CD34 molecule)
- COX8A (cytochrome c oxidase subunit 8A)
- DES (desmin)
- PAM (peptidylglycine alpha-amidating monooxygenase)
- PECAM1 (platelet and endothelial cell adhesion molecule 1)
- S100A1 (S100 calcium binding protein A1)
- S100B (S100 calcium binding protein B)
- SMS (spermine synthase)
- VIM (vimentin)
- LRIT1 (leucine rich repeat, Ig-like and transmembrane domains 1)
- NDRG4 (NDRG family member 4)
- SHCBP1 (SHC binding and spindle associated 1)

Disease: Infantile myofibromatosis
UMLS: C0432284
